Poikiloderma with neutropenia ORPHA:221046
Homo sapiens, Enrichr library Orphanet Augmented 2021

Set type: genes associated with a disease
Resource: http://www.orphadata.org/

Genes (101):
ACD, ACTB, ACTMAP, ANP32B, ARHGDIA, ARMC7, ATP6V0C, ATXN2L, BAK1, BANF1, BAX, BCL2L12, BET1L, CAPZB, CCDC97, CCNK, CDK2AP2, CFL1, CHERP, CHTF8, COASY, COTL1, CPNE1, CRTC2, CSK,
CSNK1D, CTDNEP1, DAP, DDA1, DNTTIP1, DPM2, EFHD2, ELOF1, FHL3, FKBP1A, FLOT2, G6PD, GMIP, GNG5, GSK3A, KXD1, LSM10, LYPLA2, MAP2K3, MBD6, MBOAT7, MED15, MOSPD3, MSRB1, NAA60,
NDOR1, NRM, PCBP1, PCIF1, PFN1, PLAGL2, PPP1R18, PPP4C, PRAF2, PRCC, PRELID1, PRKD2, PRMT2IP, PRR13, PRR14, PSME3, PXN, R3HDM4, RAB11B, RAB5C, RAB7A, REEP4, RELA, RGS19, RHOG,
RNASEK, RNF167, RNF26, SF1, SF3B4, SH3BGRL3, SHKBP1, SLC16A13, SLC35A4, SLC38A12, SLC9A1, SP2, TACC3, TBC1D25, TGFB1, TMEM39B, TOR2A, TPP1, TRAPPC1, USB1, ZC3H3, ZDHHC12, ZNF296, ZNF319, ZNF384,
ZYX
